Gene list: sterols
Species: Homo sapiens
Database: Harmonizome dataset GeneRIF Biological Term Annotations
Set type: biological term
Association: gene-biological term associations from literature-supported statements describing functions of genes
Measurement: association by literature curation

Genes (20):
- ABCG2 (ATP binding cassette subfamily G member 2 (JR blood group))
- ABCG8 (ATP binding cassette subfamily G member 8)
- APOE (apolipoprotein E)
- APP (amyloid beta precursor protein)
- INSIG1 (insulin induced gene 1)
- MAPK1 (mitogen-activated protein kinase 1)
- MAPK3 (mitogen-activated protein kinase 3)
- OSBP (oxysterol binding protein)
- OSBPL1A (oxysterol binding protein like 1A)
- PCSK9 (proprotein convertase subtilisin/kexin type 9)
- RORA (RAR related orphan receptor A)
- RORC (RAR related orphan receptor C)
- SOAT1 (sterol O-acyltransferase 1)
- SOAT2 (sterol O-acyltransferase 2)
- SREBF1 (sterol regulatory element binding transcription factor 1)
- STARD4 (StAR related lipid transfer domain containing 4)
- STARD5 (StAR related lipid transfer domain containing 5)
- STARD6 (StAR related lipid transfer domain containing 6)
- TLR2 (toll like receptor 2)
- VAPB (VAMP associated protein B and C)
